Aminotransferase, class I/classII
Homo sapiens, Harmonizome dataset InterPro Predicted Protein Domain Annotations

Link: https://www.ebi.ac.uk/interpro/entry/IPR004839
Set type: protein domain
Association: protein-protein domain associations by sequence similarity to domain signatures
Measurement: association by computational motif search

Genes (17):
- AADAT (aminoadipate aminotransferase)
- ACCS (1-aminocyclopropane-1-carboxylate synthase homolog (inactive))
- ACCSL (1-aminocyclopropane-1-carboxylate synthase homolog (inactive) like)
- ALAS1 (5'-aminolevulinate synthase 1)
- ALAS2 (5'-aminolevulinate synthase 2)
- GCAT (glycine C-acetyltransferase)
- GOT1 (glutamic-oxaloacetic transaminase 1)
- GOT1L1 (glutamic-oxaloacetic transaminase 1 like 1)
- GOT2 (glutamic-oxaloacetic transaminase 2)
- GPT (glutamic--pyruvic transaminase)
- GPT2 (glutamic--pyruvic transaminase 2)
- KYAT1 (kynurenine aminotransferase 1)
- KYAT3 (kynurenine aminotransferase 3)
- SPTLC1 (serine palmitoyltransferase long chain base subunit 1)
- SPTLC2 (serine palmitoyltransferase long chain base subunit 2)
- SPTLC3 (serine palmitoyltransferase long chain base subunit 3)
- TAT (tyrosine aminotransferase)
